GO term: carbamoyl-phosphate synthase (glutamine-hydrolyzing) activity
Species: Saccharomyces cerevisiae S288C
Database: Gene Ontology annotations
Description: Catalysis of the reaction: hydrogencarbonate + L-glutamine + 2 ATP + H2O = carbamoyl phosphate + L-glutamate + 2 ADP + phosphate + 2 H+.
Identifier: GO:0004088
Synonyms: carbamoyl phosphate synthase (glutamine-hydrolyzing) activity
Parent terms: is a carbon-nitrogen ligase activity, with glutamine as amido-N-donor
Aspect: molecular function
Evidence codes: EXP inferred from experiment; IBA biological aspect of ancestor; IDA direct assay; IEA electronic annotation; IMP mutant phenotype; RCA reviewed computational analysis

Genes annotated directly (3):
- CPA2 (carbamoyl-phosphate synthase (glutamine-hydrolyzing) CPA2): contributes to, IMP PMID:6358221; IDA PMID:8626695; RCA (part of L-arginine biosynthetic process; occurs in cytosol; has input water; has input hydrogencarbonate; has input ATP(4-)) | enables, EXP PMID:206535; EXP PMID:206652; EXP PMID:5856369; IEA
- CPA1 (carbamoyl-phosphate synthase (glutamine-hydrolyzing) CPA1): contributes to, IMP PMID:6086650; IDA PMID:8626695; IBA; RCA (part of L-arginine biosynthetic process; occurs in cytosol; has input water; has input hydrogencarbonate; has input ATP(4-)) | enables, EXP PMID:206535; EXP PMID:206652; EXP PMID:5856369; IEA
- URA2 (bifunctional carbamoylphosphate synthetase/aspartate transcarbamylase): enables, EXP PMID:182284; EXP PMID:237624; EXP PMID:5552824; IDA PMID:5776390; 5 more

Complexes and other annotated entities (2):
- Carbamoyl-phosphate synthase arginine-specific: enables, IDA PMID:206535; RCA (part of L-arginine biosynthetic process; occurs in cytosol; has input water; has input hydrogencarbonate; has input ATP(4-)); RCA (part of L-citrulline biosynthetic process; occurs in cytosol; has input water; has input hydrogencarbonate; has input ATP(4-))
- mRNA capping enzyme complex: enables, IDA PMID:15226422
